# Alzheimer's disease 1

Organism: Rattus norvegicus
Source: Rat Genome Database disease ontology annotations
Evidence codes: ISO sequence orthology

An Alzheimer's disease that has material basis in mutation heterozygous mutation in the APP gene, which encodes the amyloid precursor protein, on chromosome 21q21.

Genes annotated directly (6):
- App (amyloid beta precursor protein): ISO from OMIM; ISO from ClinVar PMID:10097173
- Apoe (apolipoprotein E): ISO from ClinVar PMID:10213549
- Mpo (myeloperoxidase): ISO from OMIM; ISO from ClinVar PMID:15108282
- Plau (plasminogen activator, urokinase): susceptibility, ISO from OMIM
- Nos3 (nitric oxide synthase 3): ISO from ClinVar PMID:25741868
- Hfe (homeostatic iron regulator): ISO from ClinVar PMID:11875012

Identifier: DOID:0080348
Synonyms: AD1; Alzheimer's disease 1, early onset; Alzheimer's Disease Type 1; Alzheimer disease 1; Alzheimer disease type 1; early-onset familial form of Alzheimer disease
Parent terms: is a autosomal dominant disease; is a Alzheimer's disease
